# dsbs

Organism: Homo sapiens
Source: Harmonizome dataset GeneRIF Biological Term Annotations
Set type: biological term
Association: gene-biological term associations from literature-supported statements describing functions of genes
Measurement: association by literature curation

Genes (66):
- ABL1 (ABL proto-oncogene 1, non-receptor tyrosine kinase)
- AICDA (activation induced cytidine deaminase)
- APP (amyloid beta precursor protein)
- ATM (ATM serine/threonine kinase)
- BAZ1A (bromodomain adjacent to zinc finger domain 1A)
- BCR (BCR activator of RhoGEF and GTPase)
- BMI1 (BMI1 proto-oncogene, polycomb ring finger)
- BRCA1 (BRCA1 DNA repair associated)
- CDKN2B (cyclin dependent kinase inhibitor 2B)
- CHEK2 (checkpoint kinase 2)
- CTSL (cathepsin L)
- DNMT1 (DNA methyltransferase 1)
- FANCC (FA complementation group C)
- FANCD2 (FA complementation group D2)
- FBH1 (F-box DNA helicase 1)
- FLT3 (fms related receptor tyrosine kinase 3)
- FUS (FUS DNA/RNA binding protein)
- H2AX (H2A.X variant histone)
- H2BC3 (H2B clustered histone 3)
- HMGA2 (high mobility group AT-hook 2)
- IL24 (interleukin 24)
- KIN (Kin17 DNA and RNA binding protein)
- MDC1 (mediator of DNA damage checkpoint 1)
- MRE11 (MRE11 double strand break repair nuclease)
- MSH5 (mutS homolog 5)
- MUS81 (MUS81 structure-specific endonuclease subunit)
- NBN (nibrin)
- NHEJ1 (non-homologous end joining factor 1)
- NSD2 (nuclear receptor binding SET domain protein 2)
- NUCLEOLIN (nucleolin multifunctional protein)
- NUP153 (nucleoporin 153)
- PARP1 (poly(ADP-ribose) polymerase 1)
- POLH (DNA polymerase eta)
- POLM (DNA polymerase mu)
- PRKDC (protein kinase, DNA-activated, catalytic subunit)
- PRPF19 (pre-mRNA processing factor 19)
- PSIP1 (PC4 and SRSF1 interacting protein 1)
- RAB11FIP5 (RAB11 family interacting protein 5)
- RAD18 (RAD18 E3 ubiquitin protein ligase)
- RAD50 (RAD50 double strand break repair protein)
- RAD51 (RAD51 recombinase)
- RAD51C (RAD51 paralog C)
- RAD9A (RAD9 checkpoint clamp component A)
- RBBP8 (RB binding protein 8, endonuclease)
- RNF168 (ring finger protein 168)
- RNF20 (ring finger protein 20)
- RNF8 (ring finger protein 8)
- SIRT6 (sirtuin 6)
- SMARCA5 (SNF2 related chromatin remodeling ATPase 5)
- SMC5 (structural maintenance of chromosomes 5)
- SMC6 (structural maintenance of chromosomes 6)
- SP1 (Sp1 transcription factor)
- TERF2 (telomeric repeat binding factor 2)
- TGFB1 (transforming growth factor beta 1)
- TOP1 (DNA topoisomerase I)
- TP53 (tumor protein p53)
- TP53BP1 (tumor protein p53 binding protein 1)
- TRIM28 (tripartite motif containing 28)
- TRRAP (transformation/transcription domain associated protein)
- UBC (ubiquitin C)
- UBE2I (ubiquitin conjugating enzyme E2 I)
- UIMC1 (ubiquitin interaction motif containing 1)
- UNG (uracil DNA glycosylase)
- WRN (WRN RecQ like helicase)
- XRCC5 (X-ray repair cross complementing 5)
- XRCC6 (X-ray repair cross complementing 6)
